GO term: acetylpyruvate hydrolase activity
Species: Saccharomyces cerevisiae S288C
Database: Gene Ontology annotations
Description: Catalysis of the reaction: acetylpyruvate + H2O = acetate + H+ + pyruvate.
Identifier: GO:0018773
Parent terms: is a hydrolase activity, acting on carbon-carbon bonds, in ketonic substances
Aspect: molecular function
Evidence codes: IBA biological aspect of ancestor

Genes annotated directly (1):
- FMP41 (Fmp41p): enables, IBA
